Proneural glioblastoma cell, Brain, Glioblastoma
Homo sapiens, CellMarker 2.0

Papers: The landscape of the mesenchymal signature in brain tumours. Brain : a journal of neurology 2019 (PMID 30946477)
Tissue: Brain
Condition: Glioblastoma

Marker genes (4):
- ERBB3 (erb-b2 receptor tyrosine kinase 3): experiment (PMID 30946477)
- P2RX7 (purinergic receptor P2X 7): experiment (PMID 30946477)
- SOX10 (SRY-box transcription factor 10): experiment (PMID 30946477)
- STMN4 (stathmin 4): experiment (PMID 30946477)
